# PHTF2 (putative homeodomain transcription factor 2)

Organism: Homo sapiens
Source: TransmiR v3, ChIP-seq

Level 1: binding at a predicted promoter (1):
- hsa-mir-12136

Level 2: binding at a promoter supported by high-throughput data (1):
hsa-mir-612
